Organism: Homo sapiens
Source: miEAA, GO Annotations indirect mature

microRNAs (127):
- hsa-let-7b-5p
- hsa-miR-101-3p
- hsa-miR-10b-5p
- hsa-miR-1193
- hsa-miR-1227-5p
- hsa-miR-124-3p
- hsa-miR-124-5p
- hsa-miR-125a-3p
- hsa-miR-125b-5p
- hsa-miR-1264
- hsa-miR-129-5p
- hsa-miR-1298-5p
- hsa-miR-130a-3p
- hsa-miR-130b-3p
- hsa-miR-132-3p
- hsa-miR-140-5p
- hsa-miR-1468-3p
- hsa-miR-147a
- hsa-miR-148a-3p
- hsa-miR-148b-3p
- hsa-miR-149-5p
- hsa-miR-151a-3p
- hsa-miR-152-3p
- hsa-miR-153-3p
- hsa-miR-17-5p
- hsa-miR-192-3p
- hsa-miR-194-5p
- hsa-miR-196a-5p
- hsa-miR-19a-3p
- hsa-miR-19b-3p
- hsa-miR-202-5p
- hsa-miR-20a-3p
- hsa-miR-21-5p
- hsa-miR-212-3p
- hsa-miR-217-5p
- hsa-miR-221-3p
- hsa-miR-2681-5p
- hsa-miR-301a-3p
- hsa-miR-301b-3p
- hsa-miR-30a-5p
- hsa-miR-3185
- hsa-miR-3192-3p
- hsa-miR-32-5p
- hsa-miR-324-3p
- hsa-miR-335-5p
- hsa-miR-337-3p
- hsa-miR-34a-5p
- hsa-miR-3646
- hsa-miR-3650
- hsa-miR-3662
- hsa-miR-3666
- hsa-miR-370-5p
- hsa-miR-374a-5p
- hsa-miR-376c-3p
- hsa-miR-379-3p
- hsa-miR-382-3p
- hsa-miR-3911
- hsa-miR-3919
- hsa-miR-3927-3p
- hsa-miR-3934-5p
- hsa-miR-3973
- hsa-miR-3974
- hsa-miR-411-3p
- hsa-miR-4260
- hsa-miR-4276
- hsa-miR-4295
- hsa-miR-4434
- hsa-miR-4463
- hsa-miR-448
- hsa-miR-4480
- hsa-miR-4499
- hsa-miR-4516
- hsa-miR-4531
- hsa-miR-454-3p
- hsa-miR-4650-3p
- hsa-miR-4694-3p
- hsa-miR-4699-3p
- hsa-miR-4704-3p
- hsa-miR-4756-3p
- hsa-miR-4761-5p
- hsa-miR-4762-3p
- hsa-miR-4773
- hsa-miR-4776-3p
- hsa-miR-4795-5p
- hsa-miR-486-3p
- hsa-miR-493-3p
- hsa-miR-513b-5p
- hsa-miR-5186
- hsa-miR-520g-3p
- hsa-miR-520h
- hsa-miR-539-5p
- hsa-miR-545-3p
- hsa-miR-548aj-5p
- hsa-miR-548aw
- hsa-miR-548c-3p
- hsa-miR-548f-5p
- hsa-miR-548g-5p
- hsa-miR-548x-5p
- hsa-miR-552-3p
- hsa-miR-561-3p
- hsa-miR-5703
- hsa-miR-574-5p
- hsa-miR-6077
- hsa-miR-609
- hsa-miR-644a
- hsa-miR-6504-3p
- hsa-miR-656-5p
- hsa-miR-6747-5p
- hsa-miR-6751-5p
- hsa-miR-6752-5p
- hsa-miR-6770-5p
- hsa-miR-6803-5p
- hsa-miR-6807-3p
- hsa-miR-6831-5p
- hsa-miR-6835-5p
- hsa-miR-6842-5p
- hsa-miR-6867-5p
- hsa-miR-6880-5p
- hsa-miR-6890-3p
- hsa-miR-7-5p
- hsa-miR-7110-5p
- hsa-miR-764
- hsa-miR-7702
- hsa-miR-7847-3p
- hsa-miR-92a-3p
- hsa-miR-92b-3p
- hsa-miR-944

microRNA set: dendritic filopodium (GO:1902737)
